Compound: PD080833
Species: Homo sapiens
Database: Probes & Drugs

Targets (5):
- CYP2D6 (cytochrome P450 family 2 subfamily D member 6 (gene/pseudogene)): biochemical pActivity 5.82
- HSD17B1 (hydroxysteroid 17-beta dehydrogenase 1): biochemical pActivity 7.34
- HSD17B2 (hydroxysteroid 17-beta dehydrogenase 2): biochemical pActivity 5.71
- CYP2C19 (cytochrome P450 family 2 subfamily C member 19): biochemical pActivity 6.03
- CYP3A4 (cytochrome P450 family 3 subfamily A member 4): biochemical pActivity 6.3
